GO term: autophagosome
Species: Schizosaccharomyces pombe
Database: Gene Ontology annotations
Description: A double-membrane-bounded compartment that engulfs endogenous cellular material as well as invading microorganisms to target them to the lytic vacuole/lysosome for degradation as part of macroautophagy.
Identifier: GO:0005776
Synonyms: autophagic vacuole
Parent terms: is a vacuole
Child terms with annotated genes: autophagosome membrane (3)
Aspect: cellular component
Evidence codes: IBA biological aspect of ancestor; ISO sequence orthology

Genes annotated directly (2):
- atg24 (autophagy associated protein Atg24): is active in, ISO
- atg2402 (autophagy associated protein): is active in, ISO

Genes annotated directly: is active in, IBA (6):
atg1, atg13, atg14, atg5, atg9, nbr1

Further genes annotated to more specific terms (3):
atg8, ykt6, atg12
